response to folic acid (GO:0051593)
Rattus norvegicus, miEAA, GO Annotations indirect mature

microRNAs (11):
rno-miR-1-3p, rno-miR-150-5p, rno-miR-15b-5p, rno-miR-16-5p, rno-miR-181a-5p, rno-miR-203a-3p, rno-miR-21-5p, rno-miR-222-3p, rno-miR-29a-3p, rno-miR-29b-3p, rno-miR-34a-5p
